Organism: Caenorhabditis elegans
Source: Alliance of Genome Resources curated wild-type expression

Genes expressed here (4):
- ten-1 (EGF-like domain-containing protein;Teneurin-1;Tox-GHH domain-containing protein): (Nematoda Life Stage, in situ reporter) PMID:15936327
- egl-18 (Putative transcription factor egl-18): (Nematoda Life Stage, in situ reporter) PMID:11532911
- hlh-2 (Helix-loop-helix protein hlh-2): (Nematoda Life Stage, immunohistochemistry) PMID:9187144
- elt-6 (Transcription factor elt-6): (Nematoda Life Stage, in situ reporter) PMID:11532911

Structure: ABplpppp
embryonic cell
Identifier: WBbt:0006647
Parent terms: is a embryonic cell
